# BOS172722

Organism: Homo sapiens
Source: Probes & Drugs

Targets (7):
- CCNA2 (cyclin A2): biochemical pActivity 6.14
- CDK2 (cyclin dependent kinase 2): biochemical pActivity 6.14
- TTK (TTK protein kinase): inhibitor; biochemical pActivity 8.96; cellular pActivity 7.2
- MAPK9 (mitogen-activated protein kinase 9): inhibitor; biochemical pActivity 7.12
- MAPK10 (mitogen-activated protein kinase 10): inhibitor; biochemical pActivity 6.62
- LRRK2 (leucine rich repeat kinase 2): inhibitor; biochemical pActivity 7.32
- MAPK8 (mitogen-activated protein kinase 8): inhibitor; biochemical pActivity 7.04
